# Elfin facies

Organism: Homo sapiens
Source: Human Phenotype Ontology gene annotations

This is a description previously used to describe a facial form characterized by a short, upturned nose, wide mouth, widely spaced eyes, and full cheeks. Because of the imprecision in this definition it is preferable to describe these features precisely. This term is retained because it was often used in the past, but it should not be used for new annotations.

Genes with this phenotype in their diseases (22):
- BAZ1B (bromodomain adjacent to zinc finger domain 1B): Williams syndrome (ORPHA:904, very frequent)
- BUD23 (BUD23 rRNA methyltransferase and ribosome maturation factor): Williams syndrome (ORPHA:904, very frequent)
- CLIP2 (CAP-Gly domain containing linker protein 2): Williams syndrome (ORPHA:904, very frequent)
- DNAJC30 (DnaJ heat shock protein family (Hsp40) member C30): Williams syndrome (ORPHA:904, very frequent)
- EIF4H (eukaryotic translation initiation factor 4H): Williams syndrome (ORPHA:904, very frequent)
- ELN (elastin): Williams syndrome (ORPHA:904, very frequent)
- FARSA (phenylalanyl-tRNA synthetase subunit alpha): Rajab interstitial lung disease with brain calcifications 2 (OMIM:619013, 1/1)
- FKBP6 (FKBP prolyl isomerase family member 6 (inactive)): Williams syndrome (ORPHA:904, very frequent)
- GTF2I (general transcription factor IIi): Williams syndrome (ORPHA:904, very frequent)
- GTF2IRD1 (GTF2I repeat domain containing 1): Williams syndrome (ORPHA:904, very frequent)
- GTF2IRD2 (GTF2I repeat domain containing 2): Williams syndrome (ORPHA:904, very frequent)
- HEPHL1 (hephaestin like 1): pili torti-developmental delay-neurological abnormalities syndrome (OMIM:261990, 1/1)
- INSR (insulin receptor): Donohue syndrome (OMIM:246200)
- ITPR1 (inositol 1,4,5-trisphosphate receptor type 1): spinocerebellar ataxia type 29 (OMIM:117360, 2/2)
- LIMK1 (LIM domain kinase 1): Williams syndrome (ORPHA:904, very frequent)
- METTL27 (methyltransferase like 27): Williams syndrome (ORPHA:904, very frequent)
- NCF1 (neutrophil cytosolic factor 1): Williams syndrome (ORPHA:904, very frequent)
- RFC2 (replication factor C subunit 2): Williams syndrome (ORPHA:904, very frequent)
- STX1A (syntaxin 1A): Williams syndrome (ORPHA:904, very frequent)
- TBL2 (transducin beta like 2): Williams syndrome (ORPHA:904, very frequent)
- TMEM270 (transmembrane protein 270): Williams syndrome (ORPHA:904, very frequent)
- VPS37D (VPS37D subunit of ESCRT-I): Williams syndrome (ORPHA:904, very frequent)

Identifier: HP:0004428
Synonyms: Elf-like facial appearance; Elf-like facial features
Parent terms: is a Abnormal facial shape
